GO term: positive regulation of macroautophagy
Species: Danio rerio
Database: Gene Ontology annotations
Description: Any process, such as recognition of nutrient depletion, that activates or increases the rate of macroautophagy to bring cytosolic macromolecules to the vacuole/lysosome for degradation.
Identifier: GO:0016239
Synonyms: positive regulation of starvation-induced autophagy; up regulation of macroautophagy; up-regulation of macroautophagy; upregulation of macroautophagy
Parent terms: is a positive regulation of autophagy; is a regulation of macroautophagy
Regulates: positively regulates macroautophagy
Child terms with annotated genes: positive regulation of reticulophagy (2); positive regulation of autophagosome maturation (1); positive regulation of mitophagy (2); positive regulation of autophagosome assembly (3)
Aspect: biological process
Evidence codes: IBA biological aspect of ancestor; IDA direct assay; ISS sequence or structural similarity

Genes annotated directly (3):
- scocb (short coiled-coil protein b): involved in, ISS
- sting1 (stimulator of interferon response cGAMP interactor 1): involved in, IDA PMID:30842662; IBA
- scoca (short coiled-coil protein a): involved in, ISS

Genes annotated directly: involved in, IBA (4):
sesn3, sesn4, tsc2, wdr24

Further genes annotated to more specific terms (8):
wdr45, smcr8b, ambra1a, ambra1b, ddrgk1, ufl1, rab3gap1, snx30
